# piccolo histone acetyltransferase complex

Organism: Candida tropicalis MYA-3404
Source: Gene Ontology annotations
Aspect: cellular component
Evidence codes: IEA electronic annotation

A heterotrimeric H4/H2A histone acetyltransferase complex with a substrate preference of chromatin over free histones. It contains a subset of the proteins found in the larger NuA4 histone acetyltransferase complex; for example, the S. cerevisiae complex contains Esa1p, Yng2p, and Epl1p.

Genes annotated directly (1):
- EPL1 (Epl1p): part of, IEA

Identifier: GO:0032777
Parent terms: is a protein-containing complex
